Gene set: Monocytoid B-cell lymphoma
Species: Homo sapiens
Database: Enrichr library DisGeNET
Set type: genes associated with a disease
Resource: https://www.disgenet.org

Genes (15):
BCL6 MYD88 CHIT1 MIR223 MIR29B1 MIR29A IGH MIR29B2 DDX6 MALT1 BCL2 TNFRSF13B CDR3 MNDA PIM2
